Organism: Homo sapiens
Source: Harmonizome
Gene-disease associations curated from genetic association studies

brain ischemia; diabetes mellitus; hemiplegia; hypercholesterolemia; hypertension; obesity: APOE
  disease cluster belonging to disease group metabolic (Genetic Association Database)
amygdalar and hippocampal volumes: TPH2
  disease cluster belonging to disease group neurological (Genetic Association Database)
activated protein c resistance; eye diseases; hyperhomocysteinemia; thrombosis: F2
  disease cluster belonging to disease group cardiovascular (Genetic Association Database)
esophageal cancer; gastric cardia adenocarcinoma: LTA, TNF
  disease cluster belonging to disease group cancer (Genetic Association Database)
cholesterol, hdl; triglycerides; adiposity: FABP2
  disease cluster belonging to disease group metabolic (Genetic Association Database)
dna damage; neoplasms, second primary; precursor b-cell lymphoblastic leukemia-lymphoma; precursor t-cell lymphoblastic leukemia-lymphoma; recurrence: TPMT
  disease cluster belonging to disease group cancer (Genetic Association Database)
frontal brain electrical asymmetry: HTR1A, HTR2A, SLC6A4
  disease cluster belonging to disease group neurological (Genetic Association Database)
schizophrenia; autism: MECP2
  disease cluster belonging to disease group developmental (Genetic Association Database)
clomipramine metabolism: CYP2C19
  disease cluster belonging to disease group pharmacogenomic (Genetic Association Database)
behcet syndrome; venous thrombosis: F2, F5, MTHFR, PROZ, TYMS
  disease cluster belonging to disease group immune (Genetic Association Database)
anemia; malaria, falciparum: CD36, MIF
  disease cluster belonging to disease group hematological (Genetic Association Database)
obesity; cortisol: CRH, GABRA6, MC4R
  disease cluster belonging to disease group metabolic (Genetic Association Database)
asthma; brain neoplasms; eczema; glioma; hay fever; hypersensitivity; rhinitis, allergic, seasonal: CCDC26, CDKN2A, CDKN2B, PHLDB1, RTEL1, TERT
  disease cluster belonging to disease group cancer (Genetic Association Database)
parasitic infection: ADRB2
  disease cluster belonging to disease group infection (Genetic Association Database)
normal nerve conduction: ARSA
  disease cluster belonging to disease group other (Genetic Association Database)
lipid variables: EGR1
  disease cluster belonging to disease group metabolic (Genetic Association Database)
hypertension; renal dysfunction, posttransplantation: ACE, AGT, AGTR2
  disease cluster belonging to disease group cardiovascular (Genetic Association Database)
body mass; insulin; polycystic ovary syndrome; hormone disturbance; sex hormones: H6PD, HSD11B1
  disease cluster belonging to disease group metabolic (Genetic Association Database)
congenital heart defects; heart defects, congenital; heart septal defects; tetralogy of fallot: GATA4
  disease cluster belonging to disease group developmental (Genetic Association Database)
acute renal allograft rejection: TNF, VEGFA
  disease cluster belonging to disease group immune (Genetic Association Database)
breast neoplasms; colorectal neoplasms; lung neoplasms; mammary neoplasms; neoplasm of lung ; neoplasms; ovarian neoplasm; ovarian neoplasms; stomach neoplasms: GSTM1, GSTT1
  disease cluster belonging to disease group cancer (Genetic Association Database)
asthma; drug hypersensitivity: ACE
  disease cluster belonging to disease group immune (Genetic Association Database)
anemia, hemolytic; hepatitis c, chronic: ITPA
  disease cluster belonging to disease group unknown (Genetic Association Database)
endometrial cancer risk.: PGR
  disease cluster belonging to disease group cancer (Genetic Association Database)
anemia, iron-deficiency; iron deficiency anaemia; iron overload: HFE
  disease cluster belonging to disease group hematological (Genetic Association Database)
adenocarcinoma; carcinoma, non-small-cell lung; lung neoplasms; lymphatic metastasis; neoplasm of lung: EGFR, TGFB1
  disease cluster belonging to disease group cancer (Genetic Association Database)
familial type 3 hyperlipoproteinaemia; hyperlipoproteinemia type iii: APOE, LPL
  disease cluster belonging to disease group metabolic (Genetic Association Database)
insulin resistance in obesity: TNF
  disease cluster belonging to disease group metabolic (Genetic Association Database)
adenocarcinoma, papillary; thyroid neoplasms: BRAF, MLH1, MSH3
  disease cluster belonging to disease group cancer (Genetic Association Database)
gingival hemorrhage; periodontal pocket; periodontitis: IFNG, IL12A
  disease cluster belonging to disease group unknown (Genetic Association Database)

Collection: GAD Gene-Disease Associations
